Organism: Homo sapiens
Source: Harmonizome dataset Pathway Commons Protein-Protein Interactions
Set type: interacting protein
Association: protein-protein associations from low-throughput or high-throughput protein-protein interaction data
Measurement: association by data aggregation

Genes (112):
- ABCB1 (ATP binding cassette subfamily B member 1)
- AMER1 (APC membrane recruitment protein 1)
- ANAPC1 (anaphase promoting complex subunit 1)
- ANAPC10 (anaphase promoting complex subunit 10)
- ANAPC11 (anaphase promoting complex subunit 11)
- ANAPC2 (anaphase promoting complex subunit 2)
- ANAPC4 (anaphase promoting complex subunit 4)
- ANAPC5 (anaphase promoting complex subunit 5)
- ANAPC7 (anaphase promoting complex subunit 7)
- APC (APC regulator of Wnt signaling pathway)
- AXIN1 (axin 1)
- BTRC (beta-transducin repeat containing E3 ubiquitin protein ligase)
- BUB1B (BUB1 mitotic checkpoint serine/threonine kinase B)
- BUB3 (BUB3 mitotic checkpoint protein)
- CCNA1 (cyclin A1)
- CCNA2 (cyclin A2)
- CCNE1 (cyclin E1)
- CCNE2 (cyclin E2)
- CCT2 (chaperonin containing TCP1 subunit 2)
- CDC16 (cell division cycle 16)
- CDC20 (cell division cycle 20)
- CDC23 (cell division cycle 23)
- CDC26 (cell division cycle 26)
- CDC27 (cell division cycle 27)
- CDK1 (cyclin dependent kinase 1)
- CDK2 (cyclin dependent kinase 2)
- CKS1B (CDC28 protein kinase regulatory subunit 1B)
- CSNK1A1 (casein kinase 1 alpha 1)
- CUL1 (cullin 1)
- CUL3 (cullin 3)
- CUL5 (cullin 5)
- DHX38 (DEAH-box helicase 38)
- E2F1 (E2F transcription factor 1)
- EIF4G1 (eukaryotic translation initiation factor 4 gamma 1)
- ELOB (elongin B)
- ELOC (elongin C)
- FZR1 (fizzy and cell division cycle 20 related 1)
- GCN1 (GCN1 activator of EIF2AK4)
- GLI3 (GLI family zinc finger 3)
- GSK3B (glycogen synthase kinase 3 beta)
- HECW1 (HECT, C2 and WW domain containing E3 ubiquitin protein ligase 1)
- HNRNPD (heterogeneous nuclear ribonucleoprotein D)
- HNRNPM (heterogeneous nuclear ribonucleoprotein M)
- IKBKG (inhibitor of nuclear factor kappa B kinase regulatory subunit gamma)
- ITCH (itchy E3 ubiquitin protein ligase)
- KLHL12 (kelch like family member 12)
- LSM1 (LSM1 homolog, mRNA degradation associated)
- MAD2L1 (mitotic arrest deficient 2 like 1)
- NFKB1 (nuclear factor kappa B subunit 1)
- NUMB (NUMB endocytic adaptor protein)
- OAZ1 (ornithine decarboxylase antizyme 1)
- OAZ2 (ornithine decarboxylase antizyme 2)
- OAZ3 (ornithine decarboxylase antizyme 3)
- POMP (proteasome maturation protein)
- PPP2CA (protein phosphatase 2 catalytic subunit alpha)
- PPP2CB (protein phosphatase 2 catalytic subunit beta)
- PPP2R1A (protein phosphatase 2 scaffold subunit Aalpha)
- PPP2R1B (protein phosphatase 2 scaffold subunit Abeta)
- PPP2R5A (protein phosphatase 2 regulatory subunit B'alpha)
- PPP2R5B (protein phosphatase 2 regulatory subunit B'beta)
- PPP2R5C (protein phosphatase 2 regulatory subunit B'gamma)
- PPP2R5D (protein phosphatase 2 regulatory subunit B'delta)
- PPP2R5E (protein phosphatase 2 regulatory subunit B'epsilon)
- PRICKLE1 (prickle planar cell polarity protein 1)
- PSMA1 (proteasome 20S subunit alpha 1)
- PSMA2 (proteasome 20S subunit alpha 2)
- PSMA3 (proteasome 20S subunit alpha 3)
- PSMA4 (proteasome 20S subunit alpha 4)
- PSMA5 (proteasome 20S subunit alpha 5)
- PSMA6 (proteasome 20S subunit alpha 6)
- PSMA7 (proteasome 20S subunit alpha 7)
- PSMA8 (proteasome 20S subunit alpha 8)
- PSMB1 (proteasome 20S subunit beta 1)
- PSMB10 (proteasome 20S subunit beta 10)
- PSMB2 (proteasome 20S subunit beta 2)
- PSMB3 (proteasome 20S subunit beta 3)
- PSMB4 (proteasome 20S subunit beta 4)
- PSMB5 (proteasome 20S subunit beta 5)
- PSMB6 (proteasome 20S subunit beta 6)
- PSMB7 (proteasome 20S subunit beta 7)
- PSMB9 (proteasome 20S subunit beta 9)
- PSMC1 (proteasome 26S subunit, ATPase 1)
- PSMC2 (proteasome 26S subunit, ATPase 2)
- PSMC3 (proteasome 26S subunit, ATPase 3)
- PSMC4 (proteasome 26S subunit, ATPase 4)
- PSMC5 (proteasome 26S subunit, ATPase 5)
- PSMD8 (proteasome 26S subunit, non-ATPase 8)
- PSME1 (proteasome activator subunit 1)
- PSME2 (proteasome activator subunit 2)
- RBX1 (ring-box 1)
- REL (REL proto-oncogene, NF-kB subunit)
- RELA (RELA proto-oncogene, NF-kB subunit)
- RNF146 (ring finger protein 146)
- RPP38 (ribonuclease P/MRP subunit p38)
- RPS27A (ribosomal protein S27a)
- SKP1 (S-phase kinase associated protein 1)
- SKP2 (S-phase kinase associated protein 2)
- SMURF2 (SMAD specific E3 ubiquitin protein ligase 2)
- SUFU (SUFU negative regulator of hedgehog signaling)
- TAF1 (TATA-box binding protein associated factor 1)
- TAP1 (transporter 1, ATP binding cassette subfamily B member)
- TAP2 (transporter 2, ATP binding cassette subfamily B member)
- TNKS (tankyrase)
- TNKS2 (tankyrase 2)
- UBA52 (ubiquitin A-52 residue ribosomal protein fusion product 1)
- UBB (ubiquitin B)
- UBC (ubiquitin C)
- UBE2C (ubiquitin conjugating enzyme E2 C)
- UBE2D1 (ubiquitin conjugating enzyme E2 D1)
- UBE2E1 (ubiquitin conjugating enzyme E2 E1)
- USP7 (ubiquitin specific peptidase 7)
- USP9X (ubiquitin specific peptidase 9 X-linked)

Gene list: PSMB8
proteasome (prosome, macropain) subunit, beta type, 8. The proteasome is a multicatalytic proteinase complex with a highly ordered ring-shaped 20S core structure. The core structure is composed of 4 rings of 28 non-identical subunits; 2 rings are composed of 7 alpha subunits and 2 rings are composed of 7 beta subunits. Proteasomes are distributed throughout eukaryotic cells at a high concentration and cleave peptides in an ATP/ubiquitin-dependent process in a non-lysosomal pathway. An essential function of a modified proteasome, the immunoproteasome, is the processing of class I MHC peptides. This gene encodes a member of the proteasome B-type family, also known as the T1B family, that is a 20S core beta subunit. This gene is located in the class II region of the MHC (major histocompatibility complex). Expression of this gene is induced by gamma interferon and this gene product replaces catalytic subunit 3 (proteasome beta 5 subunit) in the immunoproteasome. Proteolytic processing is required to generate a mature subunit. Two alternative transcripts encoding two isoforms have been identified; both isoforms are processed to yield the same mature subunit. [provided by RefSeq, Jul 2008] (NCBI Entrez Gene Database, 5696)
Link: http://www.ncbi.nlm.nih.gov/gene/5696
